Organism: Mus musculus
Source: miEAA, miRTarBase mature

microRNAs (1):
mmu-miR-124-3p

microRNA set: Litaf
